Organism: Homo sapiens
Source: Enrichr library PFOCR Pathways 2023
Set type: genes read from a pathway figure of a published paper
Resource: https://pfocr.wikipathways.org/

Genes (13):
- AR (androgen receptor)
- CYP17A1 (cytochrome P450 family 17 subfamily A member 1)
- ERG (ETS transcription factor ERG)
- EZH2 (enhancer of zeste 2 polycomb repressive complex 2 subunit)
- MTOR (mechanistic target of rapamycin kinase)
- MYC (MYC proto-oncogene, bHLH transcription factor)
- PTEN (phosphatase and tensin homolog)
- SMAD2 (SMAD family member 2)
- SMAD3 (SMAD family member 3)
- SMAD4 (SMAD family member 4)
- SOX4 (SRY-box transcription factor 4)
- SOX9 (SRY-box transcription factor 9)
- SRC (SRC proto-oncogene, non-receptor tyrosine kinase)

Set: PMC4314372 F1
Study: PMC4314372
